# neuron fate commitment

Organism: Homo sapiens
Source: Harmonizome dataset GO Biological Process Annotations 2023
Set type: biological process
Association: gene-biological process associations from curated gene annotations
Measurement: association by literature curation

The process in which the developmental fate of a cell becomes restricted such that it will develop into a neuron. (Gene Ontology, GO_0048663)

Genes (19):
- ASCL1 (achaete-scute family bHLH transcription factor 1)
- ATOH1 (atonal bHLH transcription factor 1)
- ATOH7 (atonal bHLH transcription factor 7)
- BHLHA15 (basic helix-loop-helix family member a15)
- BHLHE22 (basic helix-loop-helix family member e22)
- BHLHE23 (basic helix-loop-helix family member e23)
- DLL1 (delta like canonical Notch ligand 1)
- DLL4 (delta like canonical Notch ligand 4)
- EPOP (elongin BC and polycomb repressive complex 2 associated protein)
- FOXN4 (forkhead box N4)
- ID2 (inhibitor of DNA binding 2)
- ISL1 (ISL LIM homeobox 1)
- ISL2 (ISL LIM homeobox 2)
- MYT1L (myelin transcription factor 1 like)
- PAX6 (paired box 6)
- POU3F2 (POU class 3 homeobox 2)
- POU4F1 (POU class 4 homeobox 1)
- SHH (sonic hedgehog signaling molecule)
- TGFBR1 (transforming growth factor beta receptor 1)

Link: http://amigo.geneontology.org/amigo/term/GO_0048663
